# orofacial cleft

Organism: Rattus norvegicus
Source: Rat Genome Database disease ontology annotations
Evidence codes: ISO sequence orthology; ISS sequence or structural similarity

A physical disorder that is characterized by cleft lip and/or cleft palate that result in feeding, speech and hearing problems caused by failures during development.

Genes annotated directly (42):
- Ttn (titin): ISO from ClinVar PMID:18414213
- Cdh1 (cadherin 1): ISO from ClinVar PMID:25741868
- Fam20c (FAM20C, golgi associated secretory pathway kinase): ISO from ClinVar PMID:25741868
- Loxhd1 (lipoxygenase homology PLAT domains 1): susceptibility, ISO PMID:27242896
- P3h1 (prolyl 3-hydroxylase 1): ISO from ClinVar PMID:25741868
- Slc39a13 (solute carrier family 39 member 13): ISO from ClinVar PMID:28492532
- Chd7 (chromodomain helicase DNA binding protein 7): ISO from ClinVar PMID:16155193
- Col11a2 (collagen type XI alpha 2 chain): ISO from ClinVar PMID:25741868
- Cep70 (centrosomal protein 70): ISO from ClinVar PMID:19254375
- Phyh (phytanoyl-CoA 2-hydroxylase): ISO PMID:27229527
- Kcnj2 (potassium inwardly-rectifying channel, subfamily J, member 2): ISO from ClinVar PMID:11371347
- Setd5 (SET domain containing 5): ISO from ClinVar PMID:28492532
- Notch2 (notch receptor 2): ISO from ClinVar PMID:19445024
- Tcof1 (treacle ribosome biogenesis factor 1): ISO from ClinVar PMID:28492532
- Rbm15 (RNA binding motif protein 15): ISO from ClinVar PMID:25741868
- Lrp6 (LDL receptor related protein 6): ISO from ClinVar PMID:22813217
- Gstt1 (glutathione S-transferase theta 1): susceptibility, ISO PMID:11505167
- Klhl15 (kelch-like family member 15): ISO from ClinVar PMID:25741868
- Naa15 (N(alpha)-acetyltransferase 15, NatA auxiliary subunit): ISO from ClinVar PMID:25741868
- Msx1 (msh homeobox 1): ISS from MouseDO
- Mitf (melanocyte inducing transcription factor): ISO from ClinVar PMID:10578055
- mt-Atp6 (ATP synthase 6, mitochondrial): ISO from ClinVar PMID:27450679
- Col9a1 (collagen type IX alpha 1 chain): ISO from ClinVar PMID:25741868
- Mks1 (MKS transition zone complex subunit 1): ISO from ClinVar PMID:16415886
- Map2k2 (mitogen activated protein kinase kinase 2): ISO from ClinVar PMID:16439621
- Ryr1 (ryanodine receptor 1): ISO from ClinVar PMID:22473935
- Map2k1 (mitogen activated protein kinase kinase 1): ISO from ClinVar PMID:25741868
- Kat6a (lysine acetyltransferase 6A): ISO from ClinVar PMID:25741868
- Vwa8 (von Willebrand factor A domain containing 8): ISO from ClinVar PMID:25741868
- Med12 (mediator complex subunit 12): ISO from ClinVar PMID:25741868
- Amer1 (APC membrane recruitment protein 1): ISO from ClinVar PMID:25741868
- Ndst1 (N-deacetylase and N-sulfotransferase 1): ISO from ClinVar PMID:25741868
- Myh9 (myosin, heavy chain 9): ISO PMID:17337617; ISO PMID:18716610; ISO PMID:19320731; 1 more
- Meis2 (Meis homeobox 2): ISO from ClinVar; ISO PMID:24678003
- Scn4a (sodium voltage-gated channel alpha subunit 4): ISO from ClinVar PMID:1310898
- Acss2 (acyl-CoA synthetase short-chain family member 2): ISO from ClinVar PMID:25741868; ISO PMID:27229527; ISO PMID:28543373
- Axin2 (axin 2): ISO PMID:19119171
- Fras1 (Fraser extracellular matrix complex subunit 1): ISO from ClinVar PMID:25741868
- Gja1 (gap junction protein, alpha 1): ISO from ClinVar PMID:28492532
- Hkdc1 (hexokinase domain containing 1): ISO from ClinVar PMID:25741868
- Tfap2a (transcription factor AP-2 alpha): ISS from MouseDO
- Pigo (phosphatidylinositol glycan anchor biosynthesis, class O): ISO from ClinVar PMID:25741868

Genes annotated directly: ISO from ClinVar (15):
- Eftud2 (elongation factor Tu GTP binding domain containing 2)
- Ash1l (ASH1 like histone lysine methyltransferase)
- Hnrnpk (heterogeneous nuclear ribonucleoprotein K)
- Gdf11 (growth differentiation factor 11)
- Srcap (Snf2-related CREBBP activator protein)
- Grin2d (glutamate ionotropic receptor NMDA type subunit 2D)
- Myh3 (myosin heavy chain 3)
- mt-Cytb (cytochrome b, mitochondrial)
- Scn8a (sodium voltage-gated channel alpha subunit 8)
- Chd2 (chromodomain helicase DNA binding protein 2)
- Hnrnpu (heterogeneous nuclear ribonucleoprotein U)
- Macf1 (microtubule-actin crosslinking factor 1)
- Ryk (receptor-like tyrosine kinase)
- Ogt (O-linked N-acetylglucosamine (GlcNAc) transferase)
- Fst (follistatin)

Shown not to apply (1):
- Gstm1 (glutathione S-transferase mu 1): no association, ISO PMID:11471167

Further genes annotated to more specific terms (226):
Nos3, Myo7a, Loxl3, Spry2, Shank1, Nek9, Pacs2, Kmt2c, Gata6, Myh6, Cacna1c, Tgfb1, Cacna1e, Golgb1, Tubb5, Mthfd1, Ddx3x, Tgfb3, Apc2, Piezo2, Pgm1, Idh2, Hoxa2, Crebbp, Rab3gap2,
Plekha7, Kcnt1, Mafb, Gnb1, Med25, Cecr2, Sox9, Tcn2, Six2, Ctcf, Mtfmt, Tp63, Kat6b, Tyms, Ofd1, Mag, Aff2, Mn1, Cfap57, Bche, Syncrip, Smc1a, Amotl1, Satb2, Zc4h2,
Yap1, Pgap3, Abl1, Pvr, Nog, Kdm1a, Fgf3, Sdc2, Dync2h1, Taf1b, Rere, Pdgfra, Smarca2, Ndc1, Chuk, Ctnnd1, Nipbl, Tnfrsf13b, Lrrc32, C2cd3, Gbe1, Slc19a1, Tox3, Ror2, Camk2a,
Pax6, B3glct, Hyal2, Gzf1, Fgfr3, Frmpd4, Specc1l, Ski, Arid1b, Prmt1, Asxl3, Nup188, Meg3, Kmt2d, Sptan1, Bnc2, Flnb, Nedd4l, Adamtsl1, Tapt1, Shh, Tbx2, Tmco1, Mid1, Foxe1,
Dlx4, Tenm4, Flna, Pigl, Sf3b4, Hoxc13, Csnk2b, Gli3, Smchd1, Huwe1, Fgf1, Sim2, Ripk4, Pkd1l1, Aff3, Stac3, Fgf7, Fgfr2, Bmp4, Klhl7, Cc2d2a, Fgf10, Esrp2, Mthfs, Gdi1,
Lrrc8a, Fgf2, Rarg, Grin2b, Tgfbr2, Ctc1, Ric1, Plod2, Sox11, Kif7, Tbx10, Fgf9, Runx2, Gdf6, Tgds, Phf6, Pax9, Stag2, Kcnk9, Mnt, Slc2a1, Ap2m1, Ntn1, Ppp3ca, Srd5a2,
Zfp532, Zbtb10, Taf1, Grhl3, Mmp3, Tbx22, Tlk2, Cdh11, Chst3, Cask, Ankrd11, Smarca4, Egf, Arhgap29, Fzd4, Alx1, Bhmt2, Adamts20, Myc, Mthfr, Dnah11, Pkhd1, Jag2, Sumo1, Tgfb2,
Pomt1, Zfhx4, Fat4, Braf, Cbfb, Hcfc1, Vhl, Zeb1, Plekha5, Inpp1, Kdm5b, Kif1a, Mtr, Sin3a, Chd4, Klhl40, Hbb-b1, Arid1a, Bicd2, Rac1, Pibf1, Col11a1, Mau2, Cep120, Actb,
Tbx1, Nectin1, Cdc42, Inpp5e, Ptch1, Irak1, Recql4, Tnxb, Fgfr1, Rab3gap1, Tcf12, Fryl, Ep300, Irf6, Foxg1, Abca4, Mmp25, Neb, Dlg1, Shox2, Col2a1, Nectin2, Fgf8, Ube2i, Pitx2,
Mapre2

Identifier: DOID:0050567
Synonyms: CLEFT LIP/PALATE; cleft lip or cleft palate; nonsyndromic cleft lip/palate; nonsyndromic orofacial cleft; OFC; orofacial clefting
Parent terms: is a physical disorder; is a syndrome; is a Jaw Abnormalities; is a Mouth Abnormalities; is a lip disease
Child terms with annotated genes: craniofaciocardiohepatic syndrome (1); orofacial cleft 1 (16); orofacial cleft 5 (1); orofacial cleft 7 (1); orofacial cleft 8 (1); orofacial cleft 10 (2); orofacial cleft 11 (1); orofacial cleft 15 (1); orofacial cleft 6 (1); oblique facial clefting 1 (1); cleft palate (212); CATIFA Syndrome (1); CLEFT LIP AND PALATE-CRANIOFACIAL DYSMORPHISM-CONGENITAL HEART DEFECT-HEARING LOSS SYNDROME (1); cleft lip (83)
